Organism: Homo sapiens
Source: Orphanet rare diseases and associated genes

Associated genes (1):
- TBX19 (T-box transcription factor 19): disease-causing germline mutation(s), PMID:15476446 PMID:15613420

Disease: Congenital isolated ACTH deficiency
A rare endocrine disease characterized by neonatal hypoglycemia, prolonged cholestatic jaundice, and seizures. Typical are low plasma ACTH and cortisol levels in the absence of structural pituitary defects, and sometimes low partial growth hormone deficiency is associated.
Identifier: ORPHA:199296
Parent terms: is a Non-acquired pituitary hormone deficiency
